STAT3 24763339 ChIP-Seq IMN-ESCs Mouse
Mus musculus, Enrichr library ChEA 2022

Study: PMID:24763339
Set type: target genes near binding peaks of a transcription factor in ChIP experiments
Resource: https://maayanlab.cloud/chea3/

Genes (1398):
Cttnbp2nl, Mvk, Cd2ap, Prima1, Maml2, Hspb1, Hpgd, Sil1, Tmem19, Tex2, Zic3, Sfi1, Iws1, Cdh11, Whrn, Apobec2, Nkx6-1, Stk39, Acvr1b, Rreb1, Rap2b, Spag16, Pbk, Agtrap, Ppm1a,
Ddc, Kif23, Adck1, Capn1, Megf11, Trex1, Tlx1, Efna5, Thap4, Rbx1, Arhgap26, Pcdh1, Ankrd9, Cdk1, Ptprg, Bcl2l1, Rasa4, Polr3k, Dcbld1, Dlx2, Sema3f, Fosl2, Tbc1d14, Jmjd4, Itga8,
Btbd9, Cux1, Lipi, Acp6, Atp6v1b2, Tnpo3, Trpc3, Lrpap1, Col9a1, Mark4, Gnrh1, Arhgap32, Bahcc1, Macf1, Angptl1, Lpar1, Gsn, Htr6, Hs2st1, Ar, Tal2, Rag2, Slc30a6, Pik3cb, Cmpk2,
Calcoco1, Slco1c1, Src, Lrpprc, Snx18, St14, Spns1, Eif4e2, Anp32a, Pappa, Rbpj, Tmprss5, Evl, Igfbp5, Rpp25, Slc10a7, Klf9, Emp1, Nab2, Bend3, Tmem17, Lrrc36, Myh15, Rap1b, Pcdhac2,
Arid5b, Arid1b, Rfx2, Lsamp, Tet1, Pax3, Slc26a11, Ehd4, Rai1, Akr1d1, Slitrk6, Sec61b, Tsn, Npepps, Tmem65, Cdh1, Aqp11, Phyhipl, Klhdc7a, Atp6ap2, Cdk19, Lamc2, Dnajc7, Wdr86, Lrrtm1,
Zfp42, Cdk6, Dync1i2, Helz, Hspa12a, Lrfn2, Rgmb, Dnmt3a, Nkx6-3, Klf13, Rab4a, Bag1, Cpvl, Klhdc8a, Twist1, Rnf7, Ap2s1, Cckar, Lef1, Psme4, Lifr, Pdlim3, Fbxo47, Mnx1, Sertad4,
Slitrk5, Trappc4, Shroom3, Pitpnm2, Trim62, Slc44a3, Pfdn1, Phax, Mettl8, Wdfy2, Pax6, Tmeff1, Svil, Rcan2, Nolc1, Tm2d1, Rimkla, Hspa4, Ndrg3, Atp6v0a1, Camta1, Adamts16, Magi2, Lhx3, Ubiad1,
Aldh2, Prss8, Atpaf2, Ptx3, Morn1, Ankrd55, Rbms3, Tspan15, Chd9, Agpat5, Trpv4, Clvs1, Arl5a, Smyd3, Id3, Osbpl9, Rbl2, Ints9, Pcdh17, Adamts10, Tnfsfm13, Nrp2, Nwd1, Tmem214, Shf,
Nfatc4, Frzb, Fbxw7, Rbm26, Lsm6, Ypel1, Jun, Ncoa1, Ngly1, Glod5, Smchd1, Prkaa1, Sorcs1, Ccdc90b, Atf7ip2, Rngtt, Sema6d, Zdhhc21, Cpm, Svip, Krt222, Tmprss12, Greb1l, Itprip, Frmd5,
Ttr, Larp4b, Dus3l, Sema3a, Slc6a5, Lmo7, Dhx35, Tmx3, Cenpo, Npc1, Htr5a, Arid3b, Dach1, Ahdc1, Slc25a13, Iqsec3, Rbbp7, Eif1b, Fam135b, Plxna4, Spp1, Slc18a3, Zswim6, Dpyd, Nsd1,
Sfmbt2, Cyp7b1, Gpr157, Wls, Micall2, Atl2, Card10, Med26, Cox4i2, Cnot2, Wdr26, Nek7, Mkrn1, N4bp1, Samd9l, Lap3, Tmpo, Cradd, Chrna4, Sema4a, Ndufb9, Ckap2, Rbp7, Eif4e1b, Cacng7,
Kat2b, Lrat, Lrch1, Otud1, Arl4a, Rpp40, Zfp14, Gucy1a2, Bcas2, Dlc1, Arrdc4, Dapk2, Sptlc2, Map3k1, Arhgef17, Prkca, Fgf1, Adsl, Ms4a5, Dusp26, Shox2, Qrfpr, Zmynd11, Gpt2, Ccdc60,
Pccb, Kif5b, Slc16a9, P4ha2, Pygo1, Shisa6, Sdk2, Amotl2, Rexo1, Coq7, Manea, Aldh1a2, Phc1, C1ql2, Pcdh12, Apbb1ip, Rps19, Tmem131, Ext1, Kctd3, Trim56, Polr3b, Ppfibp2, Sema3d, Rtn4,
Six2, Rap1gap, Klf12, Nags, Dmrt1, Dmtn, Rcor2, Rsbn1l, Gadl1, Ildr1, Stk17b, Mex3c, Fto, Mpped2, Rras2, Cdca7, Pdha1, Eno4, Sacm1l, Id2, Hnrnpa3, Chic2, Aacs, Opa1, Stxbp6,
Med13l, Fzd5, Megf9, Ttc29, Rce1, Mrpl45, Sox5, Tmem229a, Plekha5, Fam43a, Nebl, Nudt12, Cdh6, Bcam, Nampt, Camk2g, Pglyrp1, Plcb1, Spag7, Ncam1, Cobl, Sgms1, Adam2, Elavl2, Gtf2ird1,
Apol6, Arf1, Pou4f3, Dhrs11, Etv5, Ifit1, Tnfrsf10b, Pbx3, Gck, Kif21a, Phox2b, Tigd4, Ociad2, Abca13, Abcd3, Ldlrad3, Arap2, L3mbtl3, Sfpq, Ndfip1, Cps1, Cul5, Arid1a, Khdrbs3, Msrb2,
Avpi1, Adipor2, Crbn, Prps1, Ntf3, Cyp39a1, Lix1, Prss27, Rbpms, Msx1, Vti1a, Robo1, Syce1l, Ndst1, Gab2, Ip6k3, Cdh3, Chrna5, Slc35b3, Atp8a1, Matn2, Chd6, Ppp2r2d, Dcaf4, Bcar1,
Dpp10, Lmo4, Paqr9, Fggy, Sall1, Sik2, Saxo6, Atoh7, Kcns3, Acsbg2, Rnf130, Morf4l1, Arfgef1, Pax8, Ppp1r12a, Kdm2b, Spry4, Helb, Etaa1, Abcg2, Lmo3, Foxc1, Casq2, Fgf9, Nufip1,
Cdh24, Cdca7l, Chsy3, Ptn, Pon1, Zbtb45, Msi2, Cdh19, Esrrb, Nr2f1, Kcnj3, Ssr2, Nhsl1, Gpam, Slc25a21, Ube2q2, Slc29a3, Ccdc88c, Tmed5, F13b, Psmd7, Slc2a3, Gramd4, Tnfaip3, Zbtb8a,
Ccny, Lmnb1, Slc1a3, Manba, Alcam, Myc, Nedd4l, Pus10, Gsdmc, Mrpl14, Stip1, Tbca, Zcrb1, Sox13, Hunk, Tmem106b, Qdpr, Gtf2i, Rapgefl1, Mrps5, Gdap1, Coch, Anxa2, Ccs, Mdfic,
Slc4a7, Rpap3, Mapk15, Prf1, Kank1, Ap1m1, Tbx19, Pacrg, Pdcd7, Spin1, Kdm4a, Pex5l, Lats2, Dis3, Enpep, Nf2, Mdfi, Map3k7, Pml, Spag6, Krtap13-1, Cdc42ep3, Olfm4, Maf, Cmtm4,
Eef1e1, Naif1, Ubash3b, Tlk1, Fam174a, Srrm3, Slc35d2, Zfp36l1, Sox2, Ccdc33, Gap43, Gbx2, Nrxn1, Nav1, Urm1, Mdm4, Plekhg2, Slco3a1, Pes1, Por, Slc32a1, Cmklr1, Cnpy1, Man1c1, Nrip1,
Epha7, Hey2, Cd9, Nudt4, Zdhhc23, Pim1, Utrn, Nostrin, Rhpn2, Gramd1c, Robo3, Arx, Mical1, Slc39a10, Aldh1a3, Rapgef5, Gcnt2, Pex3, Tor3a, Kl, Gpr12, Rps13, Rps12, Crnn, Gpatch2,
Arhgef18, Fam110b, Hivep2, Nme7, Prdm14, Tead4, Zkscan2, Uso1, Ccin, Amacr, Fbxw11, Ywhaz, Plxna2, Trim2, Kcne2, Smc2, Pole4, Fbxo7, Tmem132c, Stim2, Ier2, Tmem53, Pcdh8, Eif2d, Tbl1xr1,
Med9, Cdh9, Tmtc1, Arl4c, Brd2, Epb41l1, Tax1bp1, Id4, Lrrn1, Prox1, Rnf8, Mcl1, Cdk15, Itih5, Acot11, Sepsecs, Stk38, Tmem114, Adcyap1, Sctr, Pxn, Mat2a, Rab5b, Dppa2, Ldhd,
Sema6a, Hadh, Znrf2, Ptprn2, Pecam1, Apob, Ralgapa2, Csf2, Rhob, Nit2, Hs3st5, Cerkl, Spata6, Ccdc69, Sel1l3, Tjp1, Brd4, Mthfd1l, Cbx5, Slc15a4, Klf7, Ifitm1, Dytn, Msl2, Dscaml1,
Pdgfc, Myh9, Lrrc10b, Tmc1, Ptk2b, Inpp5f, Tshz2, Ccdc3, Cldn19, Pcgf2, Ror2, Trps1, Dnmt3l, Slc25a19, Glrx2, Mmp25, Anxa10, Pdgfrl, Pcolce2, Ankrd6, Nf1, Pitrm1, Prkce, Barx2, Skil,
Edem1, Gfra2, Tmem37, Got2, Insm1, Elmo1, Rps6kl1, Fzd7, Slc28a3, Pitpnc1, Rhbdl3, Adamts14, Atp6v1c1, Timp3, Ltbp1, Htr4, Riok3, Naf1, Slc7a14, Ngfr, Kctd15, Actr2, Cpne2, Fgf7, Btg1,
Prkci, Llph, Nfat5, Myb, Parp16, Angel1, Bcor, Rfwd3, Pik3ip1, Atp2c1, Cdc42ep1, Pcdh15, Tlr5, Galnt7, Cpsf6, Nfia, Csnk1a1, Vwa2, Tnk2, Irx3, Arhgap12, Sorbs3, Jkamp, Ino80d, Sh3bp4,
Ppp2r2c, Ak3, Plekha1, Immp2l, Cnst, Chrnb4, Polr2j, Abcc12, Col18a1, Usp48, Tom1l2, Afap1l1, Hpcal1, Ift52, Nmbr, Traf3ip2, Zcchc24, C1ql1, Smarcad1, Kpnb1, Pmepa1, Actn4, Dusp23, Tuba4a, Alkbh5,
Isl1, Pigv, Qtman, Ugp2, Cdk13, Atf7ip, Maml1, Tbx3, Dgkh, Dgkb, Abat, Marveld2, Rufy3, Vstm2a, Olfml2a, Gpa33, Commd7, Cpn2, Reps1, Creg2, Brpf1, Nfatc3, Msh6, Atrnl1, Slc35f4,
Tcf7l1, Colec12, Nrf1, Pkdcc, Purb, Mgmt, Dennd1a, Celf4, Usp3, Sidt1, Itgb1, Trim71, Col1a1, Ctnnal1, Tjp2, Epb41l3, Csrp2, Chka, Rnf144b, Nudt7, Cacna1a, Cdh2, Ptgfrn, Zbtb44, Acvr1,
Wee1, Lypd6b, Gfpt2, Npr3, Amz1, Haao, Aasdhppt, Fam53a, Zmat4, Tns3, Mcf2, Dock5, Zc3h12a, Zmiz1, Fat4, Depdc1b, Bace2, Cwc22, Mab21l2, Zmynd8, Slc4a3, Adat1, Stmn4, Eml1, Gsx1,
Kcnma1, Neurog2, Lama1, St3gal3, Cabyr, Frmd4b, Apoa1, Glrx, Gng2, Rgs18, Sgk1, Aga, Slain1, Pom121l12, Nptx2, Rfx4, Mdh2, Ncoa3, Tank, Fabp1, Lekr1, Slc3a2, Pign, C1qa, Mgat5b,
Mrpl33, Rai14, Fbxo11, Sall4, Npas3, Elfn1, Trio, Ankrd35, Srp9, Ccdc112, Flrt3, Pcdh9, Spry1, Mog, Rell1, Fbxl3, Npffr1, Ube2q1, Gdap2, Pkmyt1, B4galnt4, Pdzd2, Ahcyl2, Il6st, Tnp1,
Cntn4, Jak3, Ino80, Agpat4, Slc10a4, Klf4, Zbtb5, Hps1, Nos1ap, Pex26, Tgfb2, Tsc22d1, Inpp5k, Vwc2, Sorl1, Ajap1, Phex, Arap1, Tollip, Tnrc18, Slc39a11, Chpt1, Ooep, Xylt1, Tatdn2,
Kcnj6, Cep70, Tas1r2, Epha1, Zbp1, Dgkg, Hebp2, Fstl4, Ccdc141, Cela1, Hdac6, Mctp2, Thumpd3, Creb3l1, Pdcl3, Wdr70, Cpne3, Mamdc2, Fgfr1, Setmar, Pmp22, Aff1, Dmbx1, Tab2, Ephb1,
Afap1, Ctbp2, Rpl10l, Hs6st1, Tcerg1, En2, Smad7, Fbxw4, Ppia, Igfbp3, Calm1, Actl6a, Foxd3, Gnai1, Nr2f6, Ms4a1, Ppfia2, Pomc, Gpr22, Clpb, Dnajc3, Adcy1, Tacc2, Muc20, Sntg1,
Pum1, Rrs1, Enc1, Pdzrn4, Tob1, Uaca, Col9a2, Copg2, Ccnt2, Aqr, Psmd14, Gemin6, Gadd45g, Engase, Fxr1, Stac, Plekhf2, Txndc2, Foxo1, Ppp2r5c, Rasl11a, Tph2, St8sia6, Glul, Zfp90,
Mcf2l, Unc5b, Grb7, Herpud2, Sp4, Ncoa4, Arhgef16, Tnfsf11, Ica1, Ggh, Vegfa, Thoc2, Acsl5, Kif20b, Sik1, Rgma, Smarcal1, Hs3st3b1, Cdc23, Auts2, En1, Dcp1a, Gmpr, Frmd4a, Laptm4a,
Gas2l3, Kpna1, Acads, Phlda1, Htr2a, Mxra7, Cep170, Pter, Grik4, Ndel1, Prkar2a, Dapk1, Api5, Mbip, Ehf, Golph3, Pknox2, Arhgap36, Isl2, Ovol1, Cd47, Edil3, Cntf, Pax2, Farp1,
Slc7a7, Vkorc1l1, Atrx, Jarid2, Nlgn1, Extl3, Sec24b, Slc35f3, Ccdc85a, Gpc6, Zbtb10, Plekhh1, Ptprd, Ccr10, Tmeff2, Tacr2, Fbxo27, Ctnna1, Ncoa7, Cxxc5, Gne, Sh3gl2, Lrrn2, Shroom2, Tmx1,
Wwox, Grk4, Tll1, Mtss1, Zdhhc20, Dtnb, F5, F2rl1, Raly, Eya1, Polr3e, Tmem125, Gna14, Rassf3, Enox1, Bcl11b, Lpar6, Ctla4, Slc34a2, Kctd12, Arrdc3, Agtpbp1, Gtf3c4, Slc8a1, Myo10,
Ankrd33, Ddx3x, Arhgef4, Oxsr1, Eya3, Nfkbia, Reep3, Nr5a1, Klf2, Diras2, Cntnap2, Degs1, Ric8b, Slc44a1, Kremen1, Mpi, Arhgap15, Atp2b1, Cdh12, Dok2, Trim59, Zranb2, Sash1, Lhx5, Phlpp1,
Etv1, Tanc2, Slc35f2, Spred2, Kdm5b, Ttc9, Kirrel3, Gbe1, Hnf4g, Ahr, Ryr2, Pcdh10, Slc25a40, Inhba, Slc22a15, Clk1, Daam1, Lmod3, Ccdc88b, Fam13c, Scml4, Gnpnat1, Zfp3, Vasn, Pex13,
Myo1e, Uts2r, Sgce, Impa2, Mrc2, Fancd2, Camk2n1, Klf5, Mast2, Sorbs2, Sik3, Asf1b, Gapvd1, Smndc1, Rfx3, Hsbp1, Adamts18, Optn, Irx5, Aebp2, Gbp2, Kcnt2, Cntn5, Npffr2, Ttc23l,
Ints6, Rbm20, Map3k13, Kif13b, Ccdc68, Tle3, Nodal, Fam47c, Has3, Enpp1, Zfyve1, Dclk3, Fryl, Epas1, Ptpn12, Sp3, Mlxip, Irx1, Tns4, Chrd, Maged1, Wwc1, Cbln1, Cebpe, Fzd3,
Sesn2, Pdlim1, Myof, Tuba1a, Dtwd2, Ywhaq, Pepd, Hnrnph1, Tprn, Osbpl11, Fbxo33, Tle4, Ldlr, Coro2b, Emb, Cox10, Tnfrsf19, Mtdh, Wwtr1, Pex14, Ifnk, Cadps2, Usp25, Gadd45a, Efna1,
Hic2, Egln3, Caprin1, Znrf4, Slit3, Cnr1, Pla2g10, Chodl, Bhlhe40, Glp1r, Letmd1, Tyro3, Spry2, Rab31, Arhgap29, Ranbp9, Cbr3, Nr5a2, Mrps31, Fbln1, Zfhx2, Grp, Nucks1, Uchl3, Inpp4b,
Rpl14, Msmb, Krt8, Lrig1, Ppat, Tdrd3, Ckap4, Lin9, Bcar3, Gcnt1, Tmc2, Fam124b, Kcmf1, Gng10, Il10rb, Shb, Ly86, Uvrag, Nfib, Lipg, Slc1a4, Gpx1, Coxfa4, Basp1, Notch4,
Pawr, Fxyd6, Acly, Uqcrb, Pcsk7, Phf19, Mex3b, Mad1l1, Lrrn3, Sec14l1, Msra, Smad2, Csmd3, Ano6, Zbed3, Ints4, Liph, Rptor, Lmf1, Oxr1, Pipox, Tuba1b, Ggta1, Slc25a12, Vps8,
St8sia1, Mapk4, Gtf3c3, Tlr4, Ptprf, Agap1, Derl3, Trim52, Fnbp1, Ebf1, Cdk17, Capn2, Rere, Prdx5, Gli2, Nfe2l2, Anln, Kcng3, Gpr151, Hsd3b2, Nufip2, Hhat, Mib2, Slc39a14, Zcchc2,
Snap47, Lrp1b, Sema3e, Hectd1, Foxk1, Elovl4, Eef2k, Rrm2, Ptpru, Chga, Nfasc, Mpzl1, Ccdc81, Sec31a, Lamc1, Ssbp3, Dync2h1, Rnf168, Tbc1d2, Lbx1, Fhod3, Pard6b, Agrp, Barhl1, Llgl2,
Rcn3, Cnp, Fbrsl1, Agps, Gapdh, Triml1, Gabrg3, Ier5, Rybp, Fbxo22, Cited2, Klf3, Trim67, Ndfip2, Nos1, Cbr4, Hesx1, Plxnc1, Cbx6, Sipa1l2, Zfhx3, Olfml1, Pou3f1, Nol4, Rps10,
Sox6, Foxn3, Tbc1d7, Cd83, Ube2ql1, Cbln4, B3galt2, Pou1f1, Klf6, Ndufb4, Efnb2, Zeb2, Ercc4, Cdkn3, Cdk7, Ina, Nr2f2, Epb41l2, Slc19a3, Fn1, Ccnh, Impdh2, Fbxo36, Ngdn, Gpr141,
Hsp90aa1, Arl15, Triml2, Slc44a5, Wnt2, Tet3, Rnd3, Serp2, Gfra3, Wdr82, Odf4, Dmxl2, Cln5, Cldn4, Cast, Eif4b, Il1a, Osbpl1a, Serbp1, Plxna1, Ppp1r9a, Bambi, Pacsin2
